microRNA set: NONHSAG001036
Species: Homo sapiens
Database: miEAA, NPInter mature

microRNAs (16):
hsa-miR-15b-5p, hsa-miR-532-3p, hsa-miR-1306-3p, hsa-miR-9-5p, hsa-miR-132-3p, hsa-miR-195-3p, hsa-miR-497-3p, hsa-miR-424-5p, hsa-miR-502-5p, hsa-miR-501-3p, hsa-miR-144-3p, hsa-miR-582-3p, hsa-miR-103a-2-5p, hsa-miR-362-5p, hsa-miR-16-1-3p, hsa-miR-503-3p
